# Achalasia

Organism: Homo sapiens
Source: Enrichr library GeDiPNet 2023
Set type: genes associated with a disease
Resource: http://gedipnet.bicnirrh.res.in/

Genes (12):
ACTB, HLA-DQA1, IARS2, NOS1, GLA, FLVCR1, HLA-DQB1, GMPPA, GUCY1A1, AAAS, TRAPPC11, CRLF1
